GO term: regulation of DNA binding
Species: Homo sapiens
Database: Gene Ontology annotations
Description: Any process that modulates the frequency, rate or extent of DNA binding. DNA binding is any process in which a gene product interacts selectively with DNA (deoxyribonucleic acid).
Identifier: GO:0051101
Parent terms: is a regulation of binding
Child terms with annotated genes: positive regulation of DNA binding (21); negative regulation of DNA binding (13); regulation of transcription regulatory region DNA binding (17)
Aspect: biological process
Evidence codes: IDA direct assay

Genes annotated directly (1):
- HJURP (Holliday junction recognition protein): involved in, IDA PMID:21478274

Further genes annotated to more specific terms (38):
CPNE1, DOT1L, E2F1, EDF1, EGF, FOXC1, GATA3, GTF2B, H1-0, HES1, HMGA2, HMGB1, IFI16, IGF1, ILRUN, JUN, LEF1, MMP9, NFIB, NIBAN2, NSD1, PLAUR, POU4F1, POU4F2, PYHIN1,
RB1, RNF220, RSF1, SIRT2, SKI, SOX11, SUMO4, TFAP4, TRIM6, TXN, ZBTB7A, ZC4H2, ZNF593
